Organism: Homo sapiens
Source: Harmonizome dataset COSMIC Cell Line Gene Mutation Profiles
Set type: cell line
Association: gene-cell line associations by mutation of gene in cell line
Measurement: gene mutation by data aggregation

Genes (575):
A2ML1, ABCA2, ABCB1, ABCF3, ACO2, ACOX3, ACY1, ADAM30, ADAM7, ADAMTSL1, ADAR, AFAP1L2, AFF2, AGAP3, AGMO, AHCTF1, AHI1, AHNAK2, AKAP13, AKAP6, ALDH18A1, ANK1, ANK2, ANK3, ANKDD1A,
ANKRD13A, ANKRD24, ANKRD30B, ANKRD36, ANKRD42, ANKZF1, ANOS1, ANXA1, ANXA2, APLF, APLNR, APOB, APTX, ARHGAP10, ARHGEF40, ARMC3, ARMC9, ARMCX5, ASB7, ATAD1, ATAD5, ATF6, ATP13A3, ATR, AXIN1,
B3GNT6, BAZ2A, BBX, BCAN, BCL2L15, BIRC7, BOD1L1, BPIFB6, BRCA2, BRD9, BRINP3, BRSK2, BRWD1, BTBD9, C1QL1, C3, CACNA1C, CADM2, CALD1, CARD17P, CARMIL2, CASTOR1, CASZ1, CCBE1, CCDC106,
CCDC141, CCDC63, CCL22, CCNA1, CCNO, CD109, CD244, CD38, CDC27, CDH13, CDK13, CEBPE, CECR2, CEP128, CEP152, CEP68, CEP78, CFAP251, CFAP58, CHD5, CHMP2A, CHST12, CLCA4, CLCN1, CLRN2,
CMTM1, CNGA1, CNTN1, CNTNAP2, CNTNAP5, CNTRL, COBL, COL6A6, COPS5, CORO7, CPED1, CPSF1, CRTC2, CRYBG1, CS, CSMD2, CWF19L2, CX3CR1, CYP2U1, CYP51A1, DBNDD1, DCAF11, DCAF4, DCBLD1, DCHS2,
DDX60L, DENND4C, DEPDC1B, DGCR8, DGKE, DGUOK, DHRS3, DIPK1B, DLX3, DMBT1, DMRT3, DMWD, DNAAF5, DNAH10, DNAH11, DNAH17, DOC2B, DOCK1, DPT, DST, DUSP18, DYNC2I1, EGFR, ELFN1, EMILIN1,
EML5, ENDOU, EP300, EPN3, EPO, ERMAP, ESYT3, EYA1, FAM193A, FANCG, FASN, FBXL14, FBXW10B, FCGBP, FCGR3A, FCGR3B, FCRL3, FGL2, FIGN, FIP1L1, FITM1, FLII, FMNL2, FN3KRP, FNIP1,
FRAS1, FREM1, FRMD1, FSCN3, FZD2, GAL3ST4, GARRE1, GBP1, GEMIN7, GIGYF2, GLB1L3, GLYATL1, GNAO1, GNE, GOLGA5, GPR119, GPT, GREB1, GRID1, GRK1, GRM1, GTF3C4, GTPBP10, H3C1, HDLBP,
HEPH, HERC3, HLA-C, HOXC8, HPGDS, HRCT1, HRNR, HSD17B3, HSDL1, HSF1, HSPA12B, HSPA6, HSPG2, HYDIN, IFNL2, IGF2R, IGSF3, IL15RA, IL17RA, INPP4A, IQCE, IQSEC1, IRF8, ISL1, ISM1,
ITGA2, ITGA2B, ITGA5, ITGA6, ITGAX, KANK1, KCNA3, KCNJ12, KCNMB3, KCNQ2, KCTD10, KDM4C, KIF17, KIF20B, KIF23, KIF7, KIR3DL1, KLK2, KLK8, KLRC1, KMT2E, KNDC1, KRT73, KRT83, KRTAP9-4,
LAMA3, LARP7, LCE5A, LGMN, LIPM, LMBR1L, LOXHD1, LRIG1, LRRC55, LSM14B, LYPLAL1, LYSMD1, MAG, MAGEB16, MANSC1, MAP3K19, MAP4K1, MAPK8IP1, MAPKAPK5, MARCKS, MCM8, MDC1, MDGA1, MED12, MEFV,
MEP1A, METTL2B, MGA, MICU3, MLXIPL, MMD2, MMP17, MOCS1, MOGAT3, MON2, MORF4L1, MPEG1, MPZ, MROH2B, MRPL10, MRPL24, MS4A7, MTNR1A, MTO1, MTPAP, MUC19, MUC4, MUC5AC, MUC5B, MUC6,
MYD88, MYEOV, MYLK3, MYO7A, MYO9A, N4BP2, N4BP2L2, NAV3, NBAS, NBPF10, NBR1, NCF4, NEB, NEFH, NEIL3, NFKBID, NIBAN3, NIN, NLRP14, NPC1L1, NR1H3, NRAP, NSUN5P1, NTM, NUMA1,
NUP155, NWD1, OAS3, OR10G7, OR14K1, OR1F1, OR1J1, OR2K2, OR2T4, OR51B2, OR51I2, OR51Q1, OR52K2, OR56A3, OR5D3, OR5H14, OR5K1, OR6K3, OR6N1, ORAI1, OSGEP, OSM, OTOG, PAFAH2, PAGE2,
PALB2, PARL, PAX2, PCDH10, PCDH11Y, PCDHAC1, PCDHB10, PCDHGB1, PDE3A, PEX5, PHLDB1, PHLPP1, PKHD1, PLCXD3, PLEC, PLEKHA5, PLEKHG4B, PLEKHH1, PLOD2, PLSCR4, PNISR, POGLUT2, POLE, POLR3GL, POM121C,
PPFIA1, PPP2R1B, PPP4R3B, PPP6R1, PRDM13, PRLHR, PROM1, PRR14L, PRTG, PSMA5, RAB3GAP1, RAB3IP, RAD51AP1, RAI14, RASA1, RBFOX1, RBM28, RDH13, REG3G, RELN, REV3L, RHO, RIMS1, RNF10, RNF168,
RNF175, RNF213, RNGTT, RPL8, RRM2B, RTL6, RYR1, RYR2, S1PR1, SAMD8, SAMD9L, SBDS, SBF1, SCN7A, SCPEP1, SDC4, SDK1, SEC16A, SEC23B, SELENON, SEPSECS, SERINC3, SERINC4, SETD3, SGCG,
SH3BP4, SH3GL1, SIK2, SIM2, SIPA1L3, SIRPA, SLAIN1, SLC12A2, SLC17A8, SLC22A16, SLC22A2, SLC24A2, SLC25A31, SLC27A4, SLC2A11, SLC2A9, SLC35F2, SLC35G1, SLC38A4, SLC45A2, SLCO1B3, SLF1, SMARCA2, SMO, SNX16,
SNX7, SOHLH1, SOST, SPART, SPATA6L, SPG11, SREK1, ST18, ST3GAL6, STAG3, STON2, STRN3, STX2, STXBP5L, SULT1A1, SULT2B1, SUSD3, SYCP2, SYNE2, SYT13, SYT9, TAB3, TACC2, TAF6L, TAS2R16,
TAS2R19, TAX1BP1, TBC1D22A, TBC1D22B, TBC1D23, TBC1D24, TBL2, TBL3, TBR1, TDRKH, TENM1, TEP1, TESPA1, TEX10, TFR2, TGFB3, TGM4, THADA, THSD7B, TIAM2, TIGD2, TIMM9, TIPE3, TLE1, TLL2,
TLN1, TMC7, TMEM132C, TMEM45A, TP53, TP73, TRAF3IP2, TRERF1, TRIM47, TRIM49, TRPS1, TRRAP, TSEN34, TSPAN12, TSPYL6, TTBK1, TTC16, TTC28, TTC38, TTLL10, TTLL2, TTLL6, TTN, TTYH3, TUBA4A,
UBA5, UBAP2L, UBE2J1, UBL7, UBN2, UNC13A, USH2A, VAC14, VARS1, VCPKMT, VIT, VPS11, VPS13C, VSIG8, VWA8, WDR24, WDR27, WDR91, WFS1, WNK1, WNK4, XAB2, XIRP2, XPNPEP3, ZACN,
ZFAND2A, ZFAT, ZFHX4, ZFP30, ZFPM2, ZFYVE16, ZNF106, ZNF18, ZNF202, ZNF251, ZNF253, ZNF318, ZNF33B, ZNF366, ZNF418, ZNF473, ZNF486, ZNF512B, ZNF534, ZNF607, ZNF609, ZNF622, ZNF765, ZNF831, ZNF844

Gene set: RERF-LC-KJ
A immortal human cell line cell that has the characteristics: Japanese lung adenocarcinoma, highly metastatic in SCID mice. Also refer to RCB0444 RCRF-LC-AI. Cell growth is slow. (Cell Line Ontology, CLO_0050047)
